Flat face
Homo sapiens, DisGeNET, all sources

UMLS: C1853241
Class: Finding

Score 0.1 to 0.3 (83):
ATRX, CAMK2G, CDH1, CDH11, TPP1, COL2A1, COL3A1, COL9A1, COL9A2, COL9A3, COL11A1, CTNND1, DNMT3B, SLC26A2, DVL1, DVL3, FGFR3, FGFR2, FLNA, FLNB, GATA1, GUSB, HELLS, HSPG2, KCNQ1,
MAF, MATN3, KMT2A, MYH3, ROR2, PAK3, PAX3, PEX1, PEX6, PEX7, PEX10, PEX12, PEX13, PEX14, PEX19, PEX2, PEX5, SOX9, TWIST1, WNT5A, BRPF1, SMC1A, PEX3, CDK13, PEX11B,
PLOD3, TRIP11, LONP1, PEX16, ADAMTS3, ZBTB24, KIAA0753, AMMECR1, HUWE1, GPC6, EBP, MAPRE2, ATP6V0A2, DCPS, TBX22, TMCO1, BPNT2, TMEM70, PPP2R3C, PEX26, KIDINS220, SLC39A8, XYLT1, FAT4, EHMT1,
CDCA7, LOXL3, B3GALT6, AMER1, CCBE1, TAPT1, TUBB, SUMF1
